Organism: Homo sapiens
Source: Harmonizome dataset GO Biological Process Annotations 2023
Set type: biological process
Association: gene-biological process associations from curated gene annotations
Measurement: association by literature curation

Genes (96):
BTN2A2 STOML2 TXK PLCG1 SKAP1 EIF2B2 CD3E BTN3A3 THEMIS CD8B PRAM1 BCAR1 CD28 PTPRJ BTNL3 CD3D FCHO1 GATA3 RBCK1 BTN3A2 WNK1 PIK3CA BTN2A3P CD3G BTNL9
MAP3K7 HHLA2 DENND1B KHDRBS1 BTNL2 CTLA4 LCP2 FYB2 CSK EIF2B1 TRDC TRBC2 TRGC1 ZAP70 EIF2B4 PIK3CD ZC3H12A THEMIS2 ERMAP BTNL8 EIF2B3 BTN3A1 THY1 EIF2B5 BTNL10P
ITK TRGC2 MALT1 UBE2N GNAO1 CD276 BCL10 ORC3 PRKD2 FYB1 RC3H2 TEC TNFRSF21 PTPRC RNF31 INPP5D PLCG2 PDE4D HLA-DPA1 SPPL3 MOG IKBKG NFKBIZ ICOSLG NCOR2
FYN HLA-DRB3 RFTN1 RC3H1 TRBC1 LCK TRAF6 IKBKB LOC102723996 CD8A PTPN22 BTN1A1 RIPK2 PDE4B HLA-A HLA-DRB1 CD247 NFKBID BTK VTCN1 BTN2A1

Set: T cell receptor signaling pathway
A series of molecular signals initiated by the cross-linking of an antigen receptor on a T cell. (Gene Ontology, GO_0050852)
Link: http://amigo.geneontology.org/amigo/term/GO_0050852
